# ZNF613 (zinc finger protein 613)

Organism: Homo sapiens
Source: ChEA3 tissue library, skin
Content: genes co-expressed with the factor in samples of this tissue

Co-expressed genes (300):
DNAJC19P7, RP11-752P2.1, CTC-260E6.12, CTD-2547L16.3, RP11-467N20.6, XTBD1P3, TXNDC8, SLAMF6, XXBAC-B476C20.10, AC004870.5, AL365202.1, IGHVII-20-3, HSCB, RP11-162O12.1, ZNF461, TIMM17A, RP1-305B16.3, HSPD1P14, TMEM145, ACTG1P9, ANO4, VENTXP4, KCNJ11, C6orf163, AL645728.1,
RP11-551L14.4, IZUMO2, RP11-270M14.1, IGHVII-30-43, DAND5, AC105339.1, FRMPD3, ABCC6, ARHGDIG, SNUPN, RPS6P20, RP11-347C12.3, KRTAP9-6, AL353898.1, TBC1D27P, AC090154.1, NECTIN4-AS1, GCNT4, FBXW10, ATP1A4, PRSS40A, CD22, PRAM1, RPS20P22, ZNF620,
NYAP2, RP13-672B3.2, FTLP6, AC016712.1, AL354828.2, NACAP6, SLC30A2, AC004824.1, AC004824.2, SVOP, CDH17, SIGLEC11, CLEC3A, RPL29P25, TBXA2R, SCIMP, RP11-315D13.1, EEF1E1, SLC36A3, CTB-159G17.4, RP11-428G5.7, SPIB, DIRAS2, RP13-198D9.4, AC008759.1,
TTLL10, RP11-365F18.3, AC111200.2, ZNF674, MTIF3, GIPR, PNLIPRP1, HMGB1P39, AC005086.2, RASL10B, RP11-648O15.1, CCDC28B, TAF1L, SPATA31A7, AC007347.1, HAVCR1, CTB-159G17.3, PNLIPP1, STMND1, AL049794.1, MDS2, UBE2D3P2, RP11-231P20.6, RP11-124D2.7, AC131263.1,
NPAP1P2, RP11-624J6.2, BNIP3P37, POLN, SNTG1, PCDHGA1, TMEM52B, IRGM, ATP6V0D2, ANXA13, IL23R, DMBT1L1, CHEK2, AC074019.2, AC009967.3, H2AC10P, SEMA6B, NEXN, RP11-1348G14.1, GLTPP1, RP11-333E13.4, RP13-580B18.1, AC110926.4, CDH18, RP11-483G21.3,
CYP3A43, RP13-93L13.2, FUT6, SPACA6, MRLN, RP11-339B9.1, FAM153CP, RP11-809N15.3, IZUMO1, EXD1, HERC4, AC004953.1, BNIP3P28, ELOCP33, INGX, AL132640.1, RP11-229P13.2, MTCO1P25, LILRB1, PHF20, ANAPC13, CLCNKA, VSTM1, FGD5P1, PSPN,
BSND, IAPP, TMEM105, ZFR2, SLC13A5, ITGA2B, CAGE1, DNAJC5B, GSTT4, FRMPD1, WFDC8, UNGP1, SYNE4, TMEM266, ZNF684, ZNF169, PDZD7, STX8, HSPE1P10, CACYBPP1, AC005176.2, ACOXL, METTL5, GAPDHP72, OTUD6A,
LRMDA, AC107081.1, CABP4, RP11-260N14.1, RP11-347J14.4, NR1I3, ZNF385C, RPL21P122, SLC26A8, APOC1P1, BNIP3P26, AL691477.1, CHURC1-FNTB, ASB18, AC012454.4, ADGRD2, LY6G5C, RP11-346I3.2, SNRNP35, ZNF396, F2RL3, RWDD2A, RPL5P2, C1orf167, NF2,
BCL2L15, CMB9-22P13.1, MTND4P30, RP11-195F19.29, IYD, EIF3EP2, LINC03042, FLT3LG, ZNF486, ZNF283, PCDHGA6, RP11-586D19.1, AC093826.1, CTD-2521M24.4, ABHD1, METTL6, TCF23, HSFY1, LPO, BMS1P11, OPN1SW, ZIM3, YWHAZP5, SEC14L4, PINLYP,
AL354828.1, OR10V3P, PTGES3P1, OSBPL9P3, ZNF135, CLEC4M, MRPS17P1, AC019109.1, RPL21P134, MED11, RIMKLA, PABIR3, OTOA, GRK7, CASP16P, ZNF569, ST18, DNAJC3, RP11-34P1.1, SAXO5, SULT2A1, MRPS17, ZNF619, MEFV, KNG1,
CEACAM22P, RP1-217P22.2, NICN1, RP11-566K19.12, HACD1, TVP23C, NLRP12, SNX29P2, CH507-236L23.2, CH507-338C24.2, OSTC, RHBG, DOCK5, SRARP, SERF1A, DFFB, VWCE, RP11-506B6.7, AARD, ZNF835, LRRC37A5P, CH17-60O17.11, IGHVII-44-2D, MORN3, FLJ42102,
CTC-543D15.1, MARCKSL1P2, RHEX, NMNAT1, TSLIG1, HSD11B1L, DYDC1, RTBDN, CLNK, LRRC36, C5AR1, PLA2G2C, WDR97, TMEM150B, MRPS33, CELA2A, PAFAH1B2, CISD1, AGBL4, CTB-50L17.14, PTPRVP, RP11-454F8.2, TBX6, POLR3K, OR13I1P
